Set: GOMF_PROTEIN_TYROSINE_KINASE_INHIBITOR_ACTIVITY
Species: Homo sapiens
Database: MSigDB 2026.2.Hs, GO molecular function
Description: protein tyrosine kinase inhibitor activity
Exact source: GO:0030292

Members (10):
- LILRB4 (leukocyte immunoglobulin like receptor B4)
- DUSP22 (dual specificity phosphatase 22)
- CEP43 (centrosomal protein 43)
- RACK1 (receptor for activated C kinase 1)
- PTPRC (protein tyrosine phosphatase receptor type C)
- DUSP3 (dual specificity phosphatase 3)
- IBTK (inhibitor of Bruton tyrosine kinase)
- PTPRB (protein tyrosine phosphatase receptor type B)
- HYAL2 (hyaluronidase 2)
- CAV1 (caveolin 1)
